Organism: Schizosaccharomyces pombe
Source: Gene Ontology annotations
Aspect: biological process
Evidence codes: EXP inferred from experiment; IBA biological aspect of ancestor; IDA direct assay; IEA electronic annotation; IGI genetic interaction; IMP mutant phenotype; ISM sequence model; ISO sequence orthology; ISS sequence or structural similarity

Genes annotated directly (22):
- nbs1 (Mre11 complex BRCT domain subunit Nbs1): involved in, IMP PMID:12944481
- ssb1 (DNA replication factor A subunit Ssb1): involved in, IDA PMID:16921379; IMP PMID:9111307; IEA
- nht1 (Ino80 complex HMG box subunit Nht1): involved in, ISO
- pfh1: involved in, IMP PMID:18725402; IEA
- ssb3 (DNA replication factor A subunit Ssb3): involved in, IDA PMID:16921379; IEA
- apn2 (DNA-(apurinic or apyrimidinic site) lyase APN2): involved in, IMP PMID:14599746; IEA
- ssb2 (single-stranded DNA-binding protein Ssb2): involved in, IDA PMID:16921379; IEA
- SPOM_SPAC12G12.16C (XP-G family Fen1-like nuclease): involved in, IBA; IEA
- SPOM_SPAC11H11.03C (Smr domain-containing protein): involved in, ISM
- lub1 (WD repeat protein Lub1): involved in, ISS
- brc1 (BRCT domain protein Brc1): involved in, IMP PMID:15972456
- wss2 (ubiquitin/metalloprotease fusion protein): involved in, IDA PMID:27871365
- ast1 (XP-G family protein ast1): involved in, ISM
- rfp1 (SUMO-targeted ubiquitin-protein ligase subunit Rfp1): involved in, IGI with rfp2 PMID:17502373
- pol1 (DNA-directed DNA polymerase alpha catalytic subunit POL1): involved in, IMP PMID:23071723; IEA
- cdc17 (ATP-dependent DNA replication ligase Cdc17): involved in, IMP PMID:597860; IEA
- pso2 (DNA 5' exonuclease): involved in, IMP PMID:12808110; IEA
- hus5 (small ubiquitin-like modifier-conjugating enzyme Hus5): involved in, IGI with rad60 PMID:21444718
- rad2 (FEN-1 endonuclease Rad2): involved in, IBA; IEA
- rfp2 (SUMO-targeted ubiquitin-protein ligase subunit Rfp2): involved in, IGI with rfp2 PMID:17502373; IBA
- nse1 (Smc5-6 complex ubiquitin-protein ligase E3 subunit Nse1): involved in, IMP PMID:18667531; IEA
- rrp2 (DNA translocase/ SUMO-targeted ubiquitin ligase E3): involved in, IMP PMID:28552615

Genes annotated directly: involved in, IEA; IBA (6):
- nse4 (non-structural maintenance of chromosome element 4)
- rad17 (RFC-like checkpoint protein Rad17)
- atl1 (alkyltransferase-like protein Atl1)
- rad9 (checkpoint clamp complex protein Rad9)
- tdp1 (tyrosyl-DNA phosphodiesterase 1)
- ino80 (chromatin-remodeling ATPase Ino80)

Genes annotated directly: involved in, IEA (44):
dmc1 cdc20 myh1 adl1 rqh1 rad16 rhp42 rad55 rad50 swi10 rad52 cdc1 fml1 rhp18 eme1 swc4 ssl1 ctp1 slx4 nth1 mgs1 ung1 rdl1 cdc6 fml2
pol4 rev1 mag2 slx1 mus7 kpa1 mhf2 mgm101 rti1 lig4 rfc1 exo1 tel1 rad57 rad51 rev3 mag1 rhp41 eso1

Genes annotated directly: involved in, IBA (21):
ddb1 mcl1 mkt1 nse3 pmh1 rad1 rad3 rad8 rev7 rfc2 rfc3 rfc4 rfc5 rhp1602 rhp6 swi1 tlh1 tlh2 top3 vid21 wss1

Shown not to apply (1):
- chk1 (protein kinase Chk1): involved in, EXP PMID:8497322

Complexes and other annotated entities (1):
- Replication protein A complex: involved in, IDA PMID:16921379

Further genes annotated to more specific terms (100):
hta1, dbl2, fum1, cdc27, mcm2, wdr70, pxd1, fft3, ptr8, rec12, tfb1, hnt3, cdc45, hrq1, mis4, xrc4, drc1, ubc13, fft2, pst3, dss1, chl1, hta2, sld3, rhp16,
rrp1, xlf1, mcm7, nse5, rad54, srs2, mus81, ckn1, fan1, mlh1, tfb4, cdm1, rad13, mhf1, rnh201, mre11, arp8, pku70, msh3, mcm3, msh2, rhp23, msh1, fbh1, sws1,
cdc24, rmi1, mug51, wdr21, nse6, SPOM_SPBC19G7.04, htb1, cul4, thp1, pku80, pms1, smc6, uve1, fft1, pcn1, msh6, sfr1, rpb9, nse2, pph3, mcm6, mcm5, tfb2, dna2, rhp7,
rad15, smc5, sld5, irc20, rhp26, rdh54, SPOM_SPAC824.03C, bun107, pli1, psf2, swi5, rlp1, rad21, pnk1, SPOM_SPAC1B3.02C, tfb5, rhp14, rad60, pof5, hsk1, mms1, elg1, hus1, exo5, mcm4

GO term: DNA repair
The process of restoring DNA after damage. Genomes are subject to damage by chemical and physical agents in the environment (e.g. UV and ionizing radiations, chemical mutagens, fungal and bacterial toxins, etc.) and by free radicals or alkylating agents endogenously generated in metabolism. DNA is also damaged because of errors during its replication. A variety of different DNA repair pathways have been reported that include direct reversal, base excision repair, nucleotide excision repair, photoreactivation, bypass, double-strand break repair pathway, and mismatch repair pathway.
Identifier: GO:0006281
Parent terms: is a DNA metabolic process; is a DNA damage response
Child terms with annotated genes: single strand break repair (2); recombinational repair (75); DNA synthesis involved in DNA repair (6); base-excision repair (17); nucleotide-excision repair (42); pyrimidine dimer repair (2); mismatch repair (15); double-strand break repair (93); DNA alkylation repair (1); interstrand cross-link repair (14); mitochondrial DNA repair (9); DNA replication proofreading (2); UV-damage excision repair (19); protein-DNA covalent cross-linking repair (2)
